Organism: Xenopus tropicalis
Source: Gene Ontology annotations
Aspect: biological process
Evidence codes: IBA biological aspect of ancestor; IEA electronic annotation

Genes annotated directly (6):
- dnm1l (dynamin 1-like): acts upstream of or within, IEA | involved in, IBA
- pex11g (peroxisomal biogenesis factor 11 gamma): acts upstream of or within, IEA
- opa1 (optic atrophy 1 (autosomal dominant)): involved in, IBA
- pex11b (peroxisomal biogenesis factor 11 beta): acts upstream of or within, IEA | involved in, IBA
- fis1: involved in, IBA
- pex11a (peroxisomal biogenesis factor 11 alpha): acts upstream of or within, IEA | involved in, IBA

GO term: peroxisome fission
The division of a mature peroxisome within a cell to form two or more separate peroxisome compartments.
Identifier: GO:0016559
Synonyms: peroxisome division; peroxisome proliferation
Parent terms: is a organelle fission; part of peroxisome organization
